Gene list: glycoprotein
Species: Homo sapiens
Database: Harmonizome dataset GeneRIF Biological Term Annotations
Set type: biological term
Association: gene-biological term associations from literature-supported statements describing functions of genes
Measurement: association by literature curation

Genes (274):
SGCA, KNG1, BCL2, CXCR4, MMP9, HLA-DRB1, OLFM4, LAIR2, TBXA2R, ACTA1, LAMA5, ORM1, BCAM, TSPO, CD40LG, OVGP1, MMP14, IDE, MAG, PCOLCE, LMO2, HEPACAM, LIFR, PTK2B, PDIA3,
RUNX2, PYGB, GATA1, MCAM, GP6, PRNP, RHD, GSN, SLC9A7, PLAT, CD7, CRISP3, LGALS1, NCAM1, AFP, NPC1, CCR5, LRIG2, CD24, MYH9, HGF, ICAM4, NFKB1, VWF, IL6ST,
ANGPTL4, VIM, TLR2, LMO4, CLU, CLEC12A, APOH, KLRK1, ITGB3, CXCL8, TNFRSF17, STAB1, ZP3, ITGA2, YWHAZ, PRKCD, PAEP, TUSC3, PODXL, SIGLEC5, FCGBP, CHI3L1, ADAMTS13, ENG, TF,
PLCG2, CD44, PMEL, MOG, CD63, ABCB1, STC2, FAS, OMG, ITGA2B, BACE1, CD4, GFAP, F2, COL3A1, CD81, RHCG, CANX, BSG, TLR4, PF4, LAIR1, ANPEP, ITGAV, ST8SIA4,
FSHR, FCRL1, F9, SOD2, IL10, CTNNB1, PIK3CA, SERPINE1, AHSG, ZP4, SERPINF1, GP1BB, GP2, RHBG, SLC28A3, NGFR, CES1, TYR, GP9, CR2, RTN4R, DMD, FYN, CLEC4C, STAT3,
PCOLCE2, APP, LGALS8, BAX, ITGB2, KEL, ERVW-1, PCBP2, PTK2, B4GALNT4, TXNDC16, ITGB1, ENPP1, G6PC2, MUC4, SMOC1, CD248, GPNMB, TP53, THBS1, COL1A1, TRIM33, ANO7, VAV3, RNASET2,
GPX4, CGA, UGGT2, AKT1, CNTFR, GP1BA, VCAM1, EGFR, PIK3CG, LYN, UTRN, EGR1, CD209, SLC1A4, MUC1, CD74, HNF1A, YWHAQ, VCAN, FBN1, ORM2, AURKB, AXL, CCR4, SYK,
SELE, PIK3CB, GNAS, MAGEA12, SELP, FXYD5, HSP90B1, MAMDC4, CRP, FGF2, FN1, B4GALNT3, IL6R, TAP1, CLEC1B, SELPLG, RECK, F7, DSG2, TPBG, CALR, STC1, CD9, EDEM2, GLG1,
CGB3, TNFRSF4, ABCG2, SP1, PLIN3, UMOD, LTF, PRKACA, CD46, RPSA, PDGFRA, CNTF, FERMT3, GP5, F11, A1BG, LMAN2, CD33, EDEM1, LRG1, NECTIN1, CD163, IL6, ERLEC1, CADM3,
UMODL1, ASPA, CDH1, RHAG, WFDC2, TSHR, F3, FLI1, TNC, ATF6, MAN1B1, CD14, TNF, F5, GPM6B, TAP2, CLEC4G, SLC51A, HRG, PROM1, MBL2, RHOD, MUC7, DPP4, PLG,
OS9, LHCGR, NR1H4, SLC26A3, SOCS1, ST6GAL1, DMBT1, MFAP5, BST2, CASP3, TNFRSF14, LRP1, GCNT1, PRG4, SELL, GPHB5, THPO, DOK2, IGF2R, MBTPS1, LGALS9, SERPINA1, MPIG6B, SLC1A5
